general adaptation syndrome
Gallus gallus, Gene Ontology annotations

General adaptation syndrome is the set of changes in various organ systems of the body, especially the pituitary-endocrine system, in response to a wide range of strong external stimuli, both physiological and psychological. It is described as having three stages: alarm reaction, where the body detects the external stimulus; adaptation, where the body engages defensive countermeasures against the stressor; and exhaustion, where the body begins to run out of defenses.

Identifier: GO:0051866
Synonyms: general adaptation syndrome, physiological process; general adaptation syndrome, physiological response; physiological process during general adaptation syndrome; physiological response during general adaptation syndrome
Parent terms: is a multicellular organismal response to stress
Aspect: biological process
Evidence codes: IEA electronic annotation

Genes annotated directly (1):
- LOC121110414 (corticoliberin-like): involved in, IEA
